# PMC2783859__F3a

Organism: Homo sapiens
Source: Harmonizome dataset PFOCR Pathway Figure Associations 2024
Set type: pathway
Association: protein-pathway associations extracted from figures in published literature
Measurement: association by literature curation

Identification of Actively Translated mRNA Transcripts in a Rat Model of Early Stage Colon Carcinogenesis (Pathway Figure Optical Character Recognition, )

Genes (36):
WNT5B, LDLR, RHOA, WNT7A, CCND3, WNT5A, PRKCA, RACGAP1, FZD5, WNT2B, JUN, PRKCZ, PRKCD, GSK3B, FZD2, FOSL1, FZD9, MAPK9, CSNK1E, WNT11, MAPK10, WNT3, WNT4, DVL1, PLAU,
CEND1, APC, MYC, FZD3, PPP2R5C, FZD4, PRKCH, PRKCE, FZD6, FZD1, WNT2

Study: PMC2783859
Link: https://pfocr.wikipathways.org/figures/PMC2783859__F3a.html
